# post-Golgi vesicle-mediated transport (GO:0006892)

Organism: Danio rerio
Source: FishEnrichr library GO Biological Process 2018
Set type: genes annotated to a Gene Ontology biological process

Genes (33):
- ap1m2 (adaptor related protein complex 1 subunit mu 2)
- ap3d1 (adaptor related protein complex 3 subunit delta 1)
- arf1 (ARF GTPase 1)
- arf2a (ARF GTPase 2a)
- arf2b (ARF GTPase 2b)
- arf3a (ARF GTPase 3a)
- arf3b (ARF GTPase 3b)
- arf4a (ARF GTPase 4a)
- ccdc93 (CCC complex scaffolding subunit CCDC93)
- dop1a (DOP1 leucine zipper like protein A)
- dop1b (DOP1 leucine zipper like protein B)
- exoc1 (exocyst complex component 1)
- exoc4 (exocyst complex component 4)
- exoc5 (exocyst complex component 5)
- exoc6 (exocyst complex component 6)
- exoc6b (exocyst complex component 6B)
- gosr2 (golgi SNAP receptor complex member 2)
- igf2r (insulin like growth factor 2 receptor)
- klhl20 (kelch like family member 20)
- rab14 (RAB14, member RAS oncogene family)
- rab14l (RAB14, member RAS oncogene family, like)
- rabif (RAB interacting factor)
- si:ch1073-165f9
- si:dkey-245p14
- stxbp6l (syntaxin binding protein 6 (amisyn), like)
- sys1 (SYS1 golgi trafficking protein)
- trim23 (tripartite motif containing 23)
- vps52 (VPS52 subunit of GARP complex)
- vps54 (VPS54 subunit of GARP complex)
- vti1a (vesicle transport through interaction with t-SNAREs 1A)
- vti1b (vesicle transport through interaction with t-SNAREs 1B)
- zgc:110286 (zgc:110286)
- zgc:77650 (zgc:77650)
